Structure: ABpraapapppp
Species: Caenorhabditis elegans
Database: Alliance of Genome Resources curated wild-type expression
Description: embryonic cell
Identifier: WBbt:0006567
Parent terms: is a apoptotic cell; is a embryonic cell

Genes expressed here (3):
- ten-1 (EGF-like domain-containing protein;Teneurin-1;Tox-GHH domain-containing protein): (Nematoda Life Stage, in situ reporter) PMID:15936327
- egl-18 (Putative transcription factor egl-18): (Nematoda Life Stage, in situ reporter) PMID:11532911
- elt-6 (Transcription factor elt-6): (Nematoda Life Stage, in situ reporter) PMID:11532911
